Organism: Homo sapiens
Source: miEAA, NPInter mature

microRNAs (4):
- hsa-miR-212-5p
- hsa-miR-6835-3p
- hsa-miR-142-3p
- hsa-miR-202-3p

microRNA set: GABPB1
